Organism: Homo sapiens
Source: Alliance of Genome Resources disease annotations
Evidence codes: IAGP association of genotype and phenotype; IEA electronic annotation

Associated genes (1):
- PSMC1 (proteasome 26S subunit, ATPase 1): implicated via orthology, IEA based on Rpt2 (Dme) | implicated, IAGP

Disease: neurodevelopmental disorder with poor growth, spastic tetraplegia, and hearing loss
An autosomal recessive intellectual developmental disorder that is characterized by poor growth, spastic tetraplegia, and hearing loss and that has material basis in homozygous mutation in the PSMC1 gene on chromosome 14q32.
Identifier: DOID:0081324
Synonyms: Birk-Aharoni syndrome; BKAH; NEDGTH
Parent terms: is a autosomal recessive intellectual developmental disorder; is a quadriplegia; is a Hearing Loss; is a Growth Disorders
